# Remoxipride

Organism: Homo sapiens
Source: DSigDB
Evidence: ChEMBL activity

Targets (5):
- CYP1A2 (cytochrome P450 family 1 subfamily A member 2)
- CYP2C19 (cytochrome P450 family 2 subfamily C member 19)
- CYP2C9 (cytochrome P450 family 2 subfamily C member 9)
- CYP2D6 (cytochrome P450 family 2 subfamily D member 6 (gene/pseudogene)): AC50 199.53 nM; Potency 199.5 nM
- CYP3A4 (cytochrome P450 family 3 subfamily A member 4)
